# Antithyroid Preparations

Organism: Homo sapiens
Source: DGIdb

Targets (7):
- HLA-DRB1 (major histocompatibility complex, class II, DR beta 1): PharmGKB
- SOD2 (superoxide dismutase 2): PharmGKB
- EHMT2 (euchromatic histone lysine methyltransferase 2): PharmGKB
- FOXF2 (forkhead box F2): PharmGKB
- HLA-DQB1 (major histocompatibility complex, class II, DQ beta 1): PharmGKB
- HLA-DQA1 (major histocompatibility complex, class II, DQ alpha 1): PharmGKB
- HLA-B (major histocompatibility complex, class I, B): PharmGKB
